GO term: regulation of Purkinje myocyte action potential
Species: Gallus gallus
Database: Gene Ontology annotations
Description: Any process that modulates the frequency, rate or extent of action potential creation, propagation or termination in a Purkinje myocyte. This typically occurs via modulation of the activity or expression of voltage-gated ion channels.
Identifier: GO:0098906
Parent terms: is a regulation of cell communication; is a regulation of cardiac muscle cell action potential
Regulates: regulates Purkinje myocyte action potential
Aspect: biological process
Evidence codes: IEA electronic annotation

Genes annotated directly (1):
- GJA5 (gap junction protein alpha 5): involved in, IEA
